inositol-3,4-bisphosphate 4-phosphatase activity (GO:0052828)
Homo sapiens, miEAA, GO Annotations indirect mature

microRNAs (11):
- hsa-miR-1301-3p
- hsa-miR-181a-5p
- hsa-miR-222-3p
- hsa-miR-23b-3p
- hsa-miR-3127-5p
- hsa-miR-3613-3p
- hsa-miR-421
- hsa-miR-520a-5p
- hsa-miR-525-5p
- hsa-miR-765
- hsa-miR-877-5p
